ELAPOR2 (Homo sapiens): relations recorded in curated interaction databases

ELAPOR2 interacts with ARMH4 (BioGRID) [PMID 33961781]; KCNJ2 (IntAct) [PMID 32541000]; LAMTOR1 (BioGRID) [PMID 34079125]; ODF2 (IntAct) [PMID 35709258]; PRNP (BioGRID) [PMID 36543142]; SDC2 (BioGRID) [PMID 33961781]; SIGLECL1 (IntAct/BioGRID) [PMID 28514442, 33961781]; VIRMA (BioGRID) [PMID 29507755].